ceramide catabolic process (GO:0046514)
Drosophila melanogaster, FlyEnrichr library GO Biological Process GeneRIF Predicted zscore

Set type: genes predicted for the term from their co-expression with genes already linked to it

Genes (54):
- ACC (Acetyl-CoA carboxylase)
- smp-30 (Senescence marker protein-30)
- Spn42Dd (Serpin 42Dd)
- ltl (larval translucida)
- Apoltp (Apolipoprotein lipid transfer particle)
- modSP (modular serine protease)
- Lerp (lysosomal enzyme receptor protein)
- IP3K2 (Inositol 1,4,5-triphosphate kinase 2)
- Treh (Trehalase)
- Amph (Amphiphysin)
- anchor (anchor)
- dsb (debris buster)
- Lip4 (Lipase 4)
- cnc (cap-n-collar)
- PGRP-LC (Peptidoglycan recognition protein LC)
- gzl (godzilla E3 ubiquitin protein ligase)
- Rim2 (Replication in mitochondria 2)
- foxo (forkhead box, sub-group O)
- Oda (Ornithine decarboxylase antizyme)
- Plp (Pericentrin-like protein)
- mino (minotaur)
- fbl (fumble)
- Mfe2 (peroxisomal Multifunctional enzyme type 2)
- Wdr62 (WD repeat domain 62)
- if (inflated)
- wit (wishful thinking)
- drpr (draper)
- Men (Malic enzyme)
- mxt (mextli)
- Aldh (Aldehyde dehydrogenase)
- Lpin (Lipin)
- Desat1 (Desaturase 1)
- SLC22A (SLC22A family member)
- wdp (windpipe)
- svp (seven up)
- Dif (Dorsal-related immunity factor)
- daw (dawdle)
- Gpdh1 (Glycerol-3-phosphate dehydrogenase 1)
- LpR1 (Lipophorin receptor 1)
- CLIP-190 (Cytoplasmic linker protein 190)
- whd (withered)
- Acsl (Acyl-CoA synthetase long-chain)
- betaTub97EF (beta-Tubulin at 97EF)
- speck (speck)
- Tps1 (Trehalose-6-phosphate synthase 1)
- Idh (Isocitrate dehydrogenase)
- nec (necrotic)
- Gk1 (Glycerol kinase 1)
- Esyt2 (Extended synaptotagmin-like protein 2)
- Lapsyn (Leucine-rich repeat activity-regulated protein at synapses)
- Nep4 (Neprilysin 4)
- eas (easily shocked)
- Idgf2 (Imaginal disc growth factor 2)
- Indy (I'm not dead yet)
